# mitotic G1 DNA damage checkpoint signaling

Organism: Nakaseomyces glabratus CBS 138
Source: Gene Ontology annotations
Aspect: biological process
Evidence codes: IEA electronic annotation

A signal transduction process that contributes to a mitotic cell cycle G1/S transition DNA damage checkpoint.

Genes annotated directly (2):
- CAGL0D01826g: acts upstream of or within, IEA
- GCN2 (serine/threonine-protein kinase GCN2): acts upstream of or within, IEA

Identifier: GO:0031571
Synonyms: intracellular signal transduction involved in G1 DNA damage checkpoint; intracellular signal transduction involved in G1/S DNA damage checkpoint; intracellular signal transduction pathway involved in G1 DNA damage checkpoint; intracellular signal transduction pathway involved in G1/S DNA damage checkpoint; intracellular signaling cascade involved in G1 DNA damage checkpoint; intracellular signaling cascade involved in G1/S DNA damage checkpoint
Parent terms: is a mitotic DNA damage checkpoint signaling; is a mitotic G1/S transition checkpoint signaling
